# nuclear steroid receptor activity (GO:0003707)

Organism: Homo sapiens
Source: miEAA, GO Annotations indirect mature

microRNAs (350):
hsa-let-7b-5p, hsa-miR-1-3p, hsa-miR-106a-5p, hsa-miR-106b-5p, hsa-miR-10b-5p, hsa-miR-1199-5p, hsa-miR-1206, hsa-miR-1224-3p, hsa-miR-1224-5p, hsa-miR-1233-5p, hsa-miR-1234-3p, hsa-miR-124-3p, hsa-miR-124-5p, hsa-miR-1244, hsa-miR-1249-5p, hsa-miR-1252-3p, hsa-miR-1252-5p, hsa-miR-1260a, hsa-miR-1260b, hsa-miR-1264, hsa-miR-127-5p, hsa-miR-129-5p, hsa-miR-1292-3p, hsa-miR-1294, hsa-miR-1298-5p,
hsa-miR-1303, hsa-miR-1305, hsa-miR-1307-3p, hsa-miR-130a-3p, hsa-miR-130b-3p, hsa-miR-130b-5p, hsa-miR-1343-3p, hsa-miR-135a-5p, hsa-miR-136-5p, hsa-miR-140-3p, hsa-miR-140-5p, hsa-miR-141-3p, hsa-miR-142-3p, hsa-miR-148a-3p, hsa-miR-148b-3p, hsa-miR-150-5p, hsa-miR-152-3p, hsa-miR-153-5p, hsa-miR-155-5p, hsa-miR-15a-5p, hsa-miR-15b-5p, hsa-miR-16-5p, hsa-miR-17-5p, hsa-miR-1827, hsa-miR-186-3p,
hsa-miR-186-5p, hsa-miR-1910-3p, hsa-miR-192-3p, hsa-miR-195-5p, hsa-miR-196a-5p, hsa-miR-196b-3p, hsa-miR-196b-5p, hsa-miR-1976, hsa-miR-19a-3p, hsa-miR-19a-5p, hsa-miR-19b-1-5p, hsa-miR-19b-2-5p, hsa-miR-19b-3p, hsa-miR-203a-5p, hsa-miR-204-5p, hsa-miR-205-3p, hsa-miR-2052, hsa-miR-20a-3p, hsa-miR-20a-5p, hsa-miR-20b-5p, hsa-miR-21-5p, hsa-miR-211-5p, hsa-miR-2114-5p, hsa-miR-2116-3p, hsa-miR-218-5p,
hsa-miR-22-3p, hsa-miR-2355-3p, hsa-miR-23a-5p, hsa-miR-23b-5p, hsa-miR-24-3p, hsa-miR-2467-3p, hsa-miR-2682-3p, hsa-miR-26a-1-3p, hsa-miR-26a-2-3p, hsa-miR-26a-5p, hsa-miR-26b-5p, hsa-miR-27a-5p, hsa-miR-298, hsa-miR-29b-3p, hsa-miR-301b-3p, hsa-miR-302a-3p, hsa-miR-302b-3p, hsa-miR-302c-3p, hsa-miR-302d-3p, hsa-miR-302e, hsa-miR-30a-3p, hsa-miR-30a-5p, hsa-miR-30c-1-3p, hsa-miR-30c-2-3p, hsa-miR-30d-3p,
hsa-miR-30e-3p, hsa-miR-3121-5p, hsa-miR-3123, hsa-miR-3126-3p, hsa-miR-3133, hsa-miR-3145-5p, hsa-miR-3150b-3p, hsa-miR-3154, hsa-miR-3155a, hsa-miR-3155b, hsa-miR-3161, hsa-miR-3176, hsa-miR-3190-5p, hsa-miR-326, hsa-miR-331-3p, hsa-miR-335-3p, hsa-miR-335-5p, hsa-miR-33a-3p, hsa-miR-33a-5p, hsa-miR-33b-5p, hsa-miR-340-3p, hsa-miR-34a-5p, hsa-miR-361-3p, hsa-miR-3613-3p, hsa-miR-3646,
hsa-miR-3650, hsa-miR-3671, hsa-miR-3679-3p, hsa-miR-3682-5p, hsa-miR-3689d, hsa-miR-369-5p, hsa-miR-372-3p, hsa-miR-373-3p, hsa-miR-375-3p, hsa-miR-3912-5p, hsa-miR-3914, hsa-miR-3915, hsa-miR-3919, hsa-miR-3921, hsa-miR-3922-3p, hsa-miR-3922-5p, hsa-miR-3925-5p, hsa-miR-3929, hsa-miR-3976, hsa-miR-424-5p, hsa-miR-4252, hsa-miR-4261, hsa-miR-4271, hsa-miR-4276, hsa-miR-4284,
hsa-miR-4299, hsa-miR-4303, hsa-miR-4312, hsa-miR-4426, hsa-miR-4438, hsa-miR-4455, hsa-miR-4468, hsa-miR-4476, hsa-miR-4478, hsa-miR-4480, hsa-miR-4496, hsa-miR-449b-3p, hsa-miR-449c-3p, hsa-miR-4533, hsa-miR-4638-5p, hsa-miR-4646-3p, hsa-miR-4647, hsa-miR-4649-3p, hsa-miR-4651, hsa-miR-4653-5p, hsa-miR-4659a-5p, hsa-miR-4659b-5p, hsa-miR-4662a-3p, hsa-miR-4662a-5p, hsa-miR-4662b,
hsa-miR-4668-5p, hsa-miR-4684-3p, hsa-miR-4689, hsa-miR-4691-3p, hsa-miR-4699-5p, hsa-miR-4710, hsa-miR-4713-5p, hsa-miR-4725-3p, hsa-miR-4731-5p, hsa-miR-4747-5p, hsa-miR-4753-3p, hsa-miR-4755-3p, hsa-miR-4756-3p, hsa-miR-4772-3p, hsa-miR-4776-3p, hsa-miR-4777-3p, hsa-miR-4779, hsa-miR-4780, hsa-miR-4784, hsa-miR-4793-3p, hsa-miR-484, hsa-miR-485-5p, hsa-miR-493-3p, hsa-miR-497-5p, hsa-miR-498-5p,
hsa-miR-5006-5p, hsa-miR-5008-5p, hsa-miR-507, hsa-miR-508-5p, hsa-miR-5089-5p, hsa-miR-511-3p, hsa-miR-512-3p, hsa-miR-514a-3p, hsa-miR-514b-3p, hsa-miR-518a-5p, hsa-miR-5196-3p, hsa-miR-5196-5p, hsa-miR-519c-3p, hsa-miR-519d-3p, hsa-miR-520a-3p, hsa-miR-520b-3p, hsa-miR-520c-3p, hsa-miR-520d-3p, hsa-miR-520e-3p, hsa-miR-520f-3p, hsa-miR-520g-3p, hsa-miR-520h, hsa-miR-526b-3p, hsa-miR-526b-5p, hsa-miR-527,
hsa-miR-532-3p, hsa-miR-542-3p, hsa-miR-548ac, hsa-miR-548ae-3p, hsa-miR-548ag, hsa-miR-548ah-3p, hsa-miR-548ai, hsa-miR-548aj-3p, hsa-miR-548am-3p, hsa-miR-548aq-3p, hsa-miR-548aw, hsa-miR-548ba, hsa-miR-548bb-3p, hsa-miR-548d-3p, hsa-miR-548d-5p, hsa-miR-548h-3p, hsa-miR-548i, hsa-miR-548j-3p, hsa-miR-548x-3p, hsa-miR-548z, hsa-miR-554, hsa-miR-557, hsa-miR-5571-5p, hsa-miR-5588-3p, hsa-miR-5589-5p,
hsa-miR-5590-5p, hsa-miR-561-5p, hsa-miR-5690, hsa-miR-5692a, hsa-miR-570-5p, hsa-miR-5701, hsa-miR-574-5p, hsa-miR-578, hsa-miR-599, hsa-miR-607, hsa-miR-6079, hsa-miR-608, hsa-miR-6089, hsa-miR-6134, hsa-miR-619-5p, hsa-miR-623, hsa-miR-624-3p, hsa-miR-629-3p, hsa-miR-638, hsa-miR-6504-3p, hsa-miR-6506-5p, hsa-miR-6511a-5p, hsa-miR-6512-3p, hsa-miR-654-3p, hsa-miR-665,
hsa-miR-671-5p, hsa-miR-6720-5p, hsa-miR-6726-3p, hsa-miR-6728-3p, hsa-miR-6731-5p, hsa-miR-6739-5p, hsa-miR-6741-3p, hsa-miR-6742-3p, hsa-miR-6746-5p, hsa-miR-6747-3p, hsa-miR-6751-3p, hsa-miR-6756-5p, hsa-miR-6757-5p, hsa-miR-6758-5p, hsa-miR-6766-5p, hsa-miR-6771-5p, hsa-miR-6778-3p, hsa-miR-6778-5p, hsa-miR-6780b-3p, hsa-miR-6780b-5p, hsa-miR-6781-3p, hsa-miR-6783-3p, hsa-miR-6783-5p, hsa-miR-6788-5p, hsa-miR-6797-5p,
hsa-miR-6807-5p, hsa-miR-6808-5p, hsa-miR-6819-3p, hsa-miR-6827-3p, hsa-miR-6828-5p, hsa-miR-6830-5p, hsa-miR-6838-5p, hsa-miR-6840-3p, hsa-miR-6849-3p, hsa-miR-6851-5p, hsa-miR-6852-5p, hsa-miR-6853-3p, hsa-miR-6856-5p, hsa-miR-6858-5p, hsa-miR-6867-3p, hsa-miR-6867-5p, hsa-miR-6876-5p, hsa-miR-6877-3p, hsa-miR-6878-5p, hsa-miR-6881-3p, hsa-miR-6884-3p, hsa-miR-6884-5p, hsa-miR-6888-5p, hsa-miR-6890-3p, hsa-miR-6893-5p,
hsa-miR-7107-5p, hsa-miR-7151-3p, hsa-miR-7160-5p, hsa-miR-7515, hsa-miR-766-3p, hsa-miR-7703, hsa-miR-7705, hsa-miR-7854-3p, hsa-miR-7977, hsa-miR-8080, hsa-miR-8085, hsa-miR-8086, hsa-miR-873-5p, hsa-miR-875-3p, hsa-miR-877-3p, hsa-miR-9-3p, hsa-miR-9-5p, hsa-miR-922, hsa-miR-92a-3p, hsa-miR-93-5p, hsa-miR-939-3p, hsa-miR-940, hsa-miR-944, hsa-miR-95-5p, hsa-miR-9500
